Delta-like protein 3 (DLL3)
Therapeutic Target Database, clinical trial target

Gene: DLL3
Synonyms: pudgy; pu; delta like canonical Notch ligand 3; SCDO1; Drosophila Delta homolog 3; Delta3
Function: May be required to divert neurons along a specific differentiation pathway. Plays a role in the formation of somite boundaries during segmentation of the paraxial mesoderm. Inhibits primary neurogenesis.

Drugs by highest clinical status
Phase 3: Rova-T (inhibitor)
Phase 2: Tarlatamab
Phase 1/2: HPN328
Phase 1: AMG 119; AMG 757; RG6524
